Cell type: M1 macrophage, Serum
Species: Mus musculus
Database: CellMarker 2.0
Cell Ontology: CL:0000863
Papers: [Recombinant Trichinella spiralis-53000 protein alleviates liver damage due to lipopolysaccharides via M2 macrophage activation]. Zhonghua wei zhong bing ji jiu yi xue 2014 (PMID 25124899)
Tissue: Serum
Condition: normal

Marker genes (1):
- Ccr7 (C-C motif chemokine receptor 7): experiment (PMID 25124899)
